PI5P PP2A and IER3 Regulate PI3K/AKT Signaling
Homo sapiens, miEAA, miRPathDB Reactome mature

microRNAs (38):
hsa-miR-101-5p, hsa-miR-126-3p, hsa-miR-301a-5p, hsa-miR-574-3p, hsa-miR-3977, hsa-miR-218-1-3p, hsa-miR-34a-5p, hsa-miR-125a-5p, hsa-miR-145-5p, hsa-miR-132-3p, hsa-miR-146a-5p, hsa-miR-96-3p, hsa-miR-548b-3p, hsa-miR-583, hsa-miR-6826-5p, hsa-miR-101-3p, hsa-miR-6894-5p, hsa-miR-133b, hsa-miR-29b-3p, hsa-miR-451a, hsa-miR-433-3p, hsa-miR-200a-3p, hsa-miR-146b-5p, hsa-miR-584-5p, hsa-miR-206,
hsa-miR-125b-5p, hsa-miR-199a-3p, hsa-miR-6729-3p, hsa-miR-22-3p, hsa-miR-143-3p, hsa-miR-152-3p, hsa-miR-4643, hsa-miR-140-5p, hsa-miR-135a-5p, hsa-miR-376c-3p, hsa-miR-193a-5p, hsa-miR-19a-3p, hsa-miR-7109-3p
